# telomerase RNA reverse transcriptase activity (GO:0003721)

Organism: Homo sapiens
Source: miEAA, GO Annotations indirect mature

microRNAs (32):
hsa-miR-1182 hsa-miR-1207-5p hsa-miR-1226-3p hsa-miR-1255a hsa-miR-1255b-5p hsa-miR-1266-5p hsa-miR-138-5p hsa-miR-143-3p hsa-miR-181a-5p hsa-miR-193b-3p hsa-miR-197-3p hsa-miR-3064-5p hsa-miR-3161 hsa-miR-335-5p hsa-miR-346 hsa-miR-3605-5p hsa-miR-3620-3p hsa-miR-3682-3p hsa-miR-422a hsa-miR-4323 hsa-miR-4712-3p hsa-miR-4733-3p hsa-miR-4758-3p hsa-miR-4770 hsa-miR-498-5p
hsa-miR-512-5p hsa-miR-532-5p hsa-miR-6088 hsa-miR-6740-3p hsa-miR-6760-3p hsa-miR-6776-3p hsa-miR-7112-3p
